# pancreatic cancer

Organism: Rattus norvegicus
Source: Alliance of Genome Resources disease annotations
Evidence codes: IDA direct assay; IEA electronic annotation; IEP expression pattern; IMP mutant phenotype

An endocrine gland cancer located in the pancreas.

Associated genes (212):
- Ifng (interferon gamma): marker via orthology, IEA based on IFNG (Hsa)
- Ntrk1 (neurotrophic receptor tyrosine kinase 1): marker via orthology, IEA based on NTRK1 (Hsa)
- Smad2: marker via orthology, IEA based on SMAD2 (Hsa)
- Nat3: implicated via orthology, IEA based on NAT1 (Hsa); IEA based on NAT1 (Hsa), NAT2 (Hsa)
- Xpc: implicated via orthology, IEA based on XPC (Hsa)
- Cckbr: marker, IEP PMID:8302799; IEP PMID:8222074 | implicated, IDA PMID:1458479 | implicated via orthology, IEA based on CCKBR (Hsa)
- Ogg1: implicated via orthology, IEA based on OGG1 (Hsa)
- Nat1: implicated via orthology, IEA based on NAT1 (Hsa), NAT2 (Hsa); IEA based on NAT1 (Hsa)
- Ercc4: implicated via orthology, IEA based on ERCC4 (Hsa)
- Recql (RecQ like helicase): implicated via orthology, IEA based on RECQL (Hsa)
- Cdkn2a: implicated via orthology, IEA based on CDKN2A (Hsa)
- Il13ra2: implicated via orthology, IEA based on IL13RA2 (Hsa)
- Agtr2 (angiotensin II receptor, type 2): marker via orthology, IEA based on AGTR2 (Hsa)
- Mtap: marker via orthology, IEA based on MTAP (Hsa)
- Xrcc3: implicated via orthology, IEA based on XRCC3 (Hsa)
- Palld: implicated via orthology, IEA based on PALLD (Hsa)
- Sncg: marker via orthology, IEA based on SNCG (Hsa)
- Lum: marker via orthology, IEA based on LUM (Hsa)
- Mtor: implicated, IMP PMID:23149918
- Egfr: implicated via orthology, IEA based on EGFR (Hsa)
- Vhl: implicated via orthology, IEA based on VHL (Hsa)
- Braf: implicated via orthology, IEA based on BRAF (Hsa)
- Hs3st2 (heparan sulfate-glucosamine 3-sulfotransferase 2): implicated via orthology, IEA based on HS3ST2 (Hsa)
- Adam15: marker via orthology, IEA based on ADAM15 (Hsa)
- Mki67 (marker of proliferation Ki-67): implicated via orthology, IEA based on MKI67 (Hsa) | marker via orthology, IEA based on MKI67 (Hsa)
- Ugt1a7c: implicated via orthology, IEA based on UGT1A7 (Hsa)
- Bag3: marker via orthology, IEA based on BAG3 (Hsa)
- Smad7: marker via orthology, IEA based on SMAD7 (Hsa)
- Gnas: marker via orthology, IEA based on GNAS (Hsa)
- Ppard: marker via orthology, IEA based on PPARD (Hsa)
- Abo2: implicated via orthology, IEA based on ABO (Hsa)
- Spp1: implicated via orthology, IEA based on SPP1 (Hsa)
- Acvr1: marker via orthology, IEA based on ACVR1 (Hsa)
- Tgfa: marker via orthology, IEA based on TGFA (Hsa) | implicated, IMP PMID:17785207
- Cdkn2b: implicated via orthology, IEA based on CDKN2A (Hsa)
- Il3 (interleukin 3): marker via orthology, IEA based on IL3 (Hsa)
- Igf1: implicated via orthology, IEA based on IGF1 (Hsa)
- Itga11 (integrin subunit alpha 11): implicated via orthology, IEA based on ITGA11 (Hsa)
- Lig3: implicated via orthology, IEA based on LIG3 (Hsa)
- Nuf2 (NUF2 component of NDC80 kinetochore complex): marker via orthology, IEA based on NUF2 (Hsa)
- Artn: marker via orthology, IEA based on ARTN (Hsa)
- L1cam: implicated via orthology, IEA based on L1CAM (Hsa)
- Men1: implicated via orthology, IEA based on MEN1 (Hsa)
- Rad51: marker, IEP PMID:20197614
- Rabl3: implicated via orthology, IEA based on RABL3 (Hsa)
- Cacybp: marker via orthology, IEA based on CACYBP (Hsa)
- Ercc4l1 (excision repair cross-complementing rodent repair deficiency, complementation group 4-like 1): implicated via orthology, IEA based on ERCC4 (Hsa)
- Gstp1: implicated via orthology, IEA based on GSTP1 (Hsa)
- Snw1: implicated via orthology, IEA based on SNW1 (Hsa)
- Flt3lg: implicated, IMP PMID:16528542
- Ins2: implicated via orthology, IEA based on INS (Hsa)
- Cbx7: marker via orthology, IEA based on CBX7 (Hsa)
- Hdac1: marker via orthology, IEA based on HDAC1 (Hsa)
- Muc5ac: marker via orthology, IEA based on MUC5AC (Hsa)
- Apaf1: marker via orthology, IEA based on APAF1 (Hsa)
- Il2: implicated via orthology, IEA based on IL2 (Hsa)
- Mtrr: implicated via orthology, IEA based on MTRR (Hsa)
- B3galt5: marker via orthology, IEA based on B3GALT5 (Hsa)
- Met: marker via orthology, IEA based on MET (Hsa) | marker, IEP PMID:9211490
- Sel1l: implicated via orthology, IEA based on SEL1L (Hsa)
- Slco2b1: marker via orthology, IEA based on SLCO2B1 (Hsa)
- Apoa1: marker via orthology, IEA based on APOA1 (Hsa)
- Chek1: implicated via orthology, IEA based on CHEK1 (Hsa)
- Ang: marker via orthology, IEA based on ANG (Hsa)
- Bcl2l1 (Bcl2-like 1): implicated via orthology, IEA based on BCL2L1 (Hsa)
- Agr2: marker via orthology, IEA based on AGR2 (Hsa)
- Ins1: implicated via orthology, IEA based on INS (Hsa)
- Kras: implicated via orthology, IEA based on KRAS (Hsa)
- Ncam1: implicated via orthology, IEA based on NCAM1 (Hsa) | marker via orthology, IEA based on NCAM1 (Hsa)
- Rap1gap: marker via orthology, IEA based on RAP1GAP (Hsa)
- Sod1: marker via orthology, IEA based on SOD1 (Hsa)
- Stk11: implicated via orthology, IEA based on STK11 (Hsa)
- Acvr1b: implicated via orthology, IEA based on ACVR1B (Hsa)
- Ezh2: marker, IEP PMID:22222375
- Mthfr: implicated via orthology, IEA based on MTHFR (Hsa)
- Nat2: implicated via orthology, IEA based on NAT1 (Hsa), NAT2 (Hsa); IEA based on NAT1 (Hsa)
- Ahr: marker via orthology, IEA based on AHR (Hsa)
- Hgf: marker via orthology, IEA based on HGF (Hsa)
- Apoe: marker via orthology, IEA based on APOE (Hsa)
- Alox5: marker via orthology, IEA based on ALOX5 (Hsa)
- Fscn1: marker via orthology, IEA based on FSCN1 (Hsa)
- Rad54l (RAD54 like): implicated via orthology, IEA based on RAD54L (Hsa)
- Cap1: marker via orthology, IEA based on CAP1 (Hsa)
- Cycs: implicated via orthology, IEA based on CYCS (Hsa)
- Bad: implicated via orthology, IEA based on BAD (Hsa)
- Dpyd: implicated via orthology, IEA based on DPYD (Hsa) | marker via orthology, IEA based on DPYD (Hsa)
- Icam1 (intercellular adhesion molecule 1): marker via orthology, IEA based on ICAM1 (Hsa)
- Cycsl2: implicated via orthology, IEA based on CYCS (Hsa)
- Adh1c: implicated via orthology, IEA based on ADH1C (Hsa)
- Atm: marker via orthology, IEA based on ATM (Hsa) | implicated via orthology, IEA based on ATM (Hsa)
- Ilk: implicated via orthology, IEA based on ILK (Hsa)
- A4gnt: marker via orthology, IEA based on A4GNT (Hsa)
- Uck2: marker via orthology, IEA based on UCK2 (Hsa)
- Palb2: implicated via orthology, IEA based on PALB2 (Hsa)
- Msln: marker via orthology, IEA based on MSLN (Hsa)
- Xrcc2: implicated via orthology, IEA based on XRCC2 (Hsa)
- Polb: implicated via orthology, IEA based on POLB (Hsa)
- Brca2: implicated via orthology, IEA based on BRCA2 (Hsa)
- Ptch1: marker via orthology, IEA based on PTCH1 (Hsa)
- Il6: marker via orthology, IEA based on IL6 (Hsa)
- Muc1: marker via orthology, IEA based on MUC1 (Hsa) | implicated via orthology, IEA based on MUC1 (Hsa)
- Anxa1: implicated via orthology, IEA based on ANXA1 (Hsa)
- Cyp17a1: implicated via orthology, IEA based on CYP17A1 (Hsa)
- Mgmt (O-6-methylguanine-DNA methyltransferase): marker via orthology, IEA based on MGMT (Hsa)
- Tp53: implicated via orthology, IEA based on TP53 (Hsa)
- Il4r: marker via orthology, IEA based on IL4R (Hsa)
- Daxx: marker via orthology, IEA based on DAXX (Hsa)
- Mmp9: marker via orthology, IEA based on MMP9 (Hsa)
- Xrcc1: implicated via orthology, IEA based on XRCC1 (Hsa)
- Tgfb1 (transforming growth factor, beta 1): marker via orthology, IEA based on TGFB1 (Hsa)
- Arpc1a: implicated via orthology, IEA based on ARPC1A (Hsa)
- Itga4: implicated via orthology, IEA based on ITGA4 (Hsa)
- Abo3: implicated via orthology, IEA based on ABO (Hsa)
- Tcf7l2: implicated via orthology, IEA based on TCF7L2 (Hsa)
- Smad3: implicated via orthology, IEA based on SMAD3 (Hsa)
- Tymp (thymidine phosphorylase): implicated via orthology, IEA based on TYMP (Hsa)
- Pparg: implicated via orthology, IEA based on PPARG (Hsa)
- Ang2: marker via orthology, IEA based on ANG (Hsa)
- Aldh2: implicated via orthology, IEA based on ALDH2 (Hsa)
- Mgat4a: marker via orthology, IEA based on MGAT4A (Hsa)
- Muc16: marker via orthology, IEA based on MUC16 (Hsa)
- Map2k4: implicated via orthology, IEA based on MAP2K4 (Hsa)
- Xpo1 (exportin 1): marker via orthology, IEA based on XPO1 (Hsa)
- Cdc42: marker via orthology, IEA based on CDC42 (Hsa)
- Il13: marker via orthology, IEA based on IL13 (Hsa) | implicated via orthology, IEA based on IL13 (Hsa)
- Ngfr (nerve growth factor receptor): marker via orthology, IEA based on NGFR (Hsa)
- Casp8: implicated via orthology, IEA based on CASP8 (Hsa)
- Muc6: marker via orthology, IEA based on MUC6 (Hsa)
- Ptgs2: implicated via orthology, IEA based on PTGS2 (Hsa) | marker via orthology, IEA based on PTGS2 (Hsa)
- Adgre5 (adhesion G protein-coupled receptor E5): marker via orthology, IEA based on ADGRE5 (Hsa)
- Cat: marker via orthology, IEA based on CAT (Hsa)
- Acvr2a: marker via orthology, IEA based on ACVR2A (Hsa)
- Igf1r: implicated via orthology, IEA based on IGF1R (Hsa)
- Il10: marker via orthology, IEA based on IL10 (Hsa) | implicated via orthology, IEA based on IL10 (Hsa)
- Ugt1a8: implicated via orthology, IEA based on UGT1A7 (Hsa)
- Thbs1: implicated via orthology, IEA based on THBS1 (Hsa) | marker via orthology, IEA based on THBS1 (Hsa)
- Mir107: marker via orthology, IEA based on MIR107 (Hsa)
- Lig4: implicated via orthology, IEA based on LIG4 (Hsa)
- Ercc1: implicated via orthology, IEA based on ERCC1 (Hsa)
- Cycs-ps9: implicated via orthology, IEA based on CYCS (Hsa)
- Ercc2: implicated via orthology, IEA based on ERCC2 (Hsa)
- Wnt9a: implicated via orthology, IEA based on WNT9A (Hsa)
- Itga9: implicated via orthology, IEA based on ITGA9 (Hsa)
- Abcc2: marker via orthology, IEA based on ABCC2 (Hsa)
- Mmp2: marker via orthology, IEA based on MMP2 (Hsa)
- Cftr: implicated via orthology, IEA based on CFTR (Hsa)
- Fancc: implicated via orthology, IEA based on FANCC (Hsa)
- Eif4a3: marker via orthology, IEA based on EIF4A3 (Hsa)
- Runx3: implicated via orthology, IEA based on RUNX3 (Hsa)
- Il1b: implicated via orthology, IEA based on IL1B (Hsa) | marker via orthology, IEA based on IL1B (Hsa)
- Bub1b (BUB1 mitotic checkpoint serine/threonine kinase B): marker via orthology, IEA based on BUB1B (Hsa)
- Sf3b4: marker via orthology, IEA based on SF3B4 (Hsa)
- Rxra: implicated via orthology, IEA based on RXRA (Hsa)
- Pfn1: marker via orthology, IEA based on PFN1 (Hsa)
- Pdgfra: marker via orthology, IEA based on PDGFRA (Hsa)
- Sod2: implicated via orthology, IEA based on SOD2 (Hsa) | marker via orthology, IEA based on SOD2 (Hsa)
- Kdr: implicated via orthology, IEA based on KDR (Hsa)
- Il4: marker via orthology, IEA based on IL4 (Hsa) | implicated via orthology, IEA based on IL4 (Hsa)
- Paf1: implicated via orthology, IEA based on PAF1 (Sce)
- Serpina1: marker via orthology, IEA based on SERPINA1 (Hsa)
- Ccr4: marker via orthology, IEA based on CCR4 (Hsa)
- Ager (advanced glycosylation end product-specific receptor): marker via orthology, IEA based on AGER (Hsa)
- Manf: implicated via orthology, IEA based on MANF (Hsa)
- Atr: implicated via orthology, IEA based on ATR (Hsa)
- Bmi1: marker via orthology, IEA based on BMI1 (Hsa)
- Casp9: implicated via orthology, IEA based on CASP9 (Hsa)
- Capn10: implicated via orthology, IEA based on CAPN10 (Hsa)
- Cdk4: marker via orthology, IEA based on CDK4 (Hsa) | marker, IEP PMID:22477723
- Ccng1: implicated via orthology, IEA based on CCNG1 (Hsa)
- Dnmt1: marker via orthology, IEA based on DNMT1 (Hsa)
- Nap1l1: implicated via orthology, IEA based on NAP1L1 (Hsa)
- Brca1: implicated via orthology, IEA based on BRCA1 (Hsa)
- Cldn4: marker via orthology, IEA based on CLDN4 (Hsa)
- Cxcr4: marker via orthology, IEA based on CXCR4 (Hsa)
- Akt1: implicated via orthology, IEA based on AKT1 (Hsa) | marker via orthology, IEA based on AKT1 (Hsa)
- Muc4: implicated via orthology, IEA based on MUC4 (Hsa) | marker via orthology, IEA based on MUC4 (Hsa)
- Gdnf: marker via orthology, IEA based on GDNF (Hsa)
- Rela: marker via orthology, IEA based on RELA (Hsa)
- Hspb1: implicated via orthology, IEA based on HSPB1 (Hsa)
- Alb: marker via orthology, IEA based on ALB (Hsa)
- Abcc5: marker via orthology, IEA based on ABCC5 (Hsa)
- Abcc3: marker via orthology, IEA based on ABCC3 (Hsa)
- Ret: marker via orthology, IEA based on RET (Hsa)
- Mtr: implicated via orthology, IEA based on MTR (Hsa)
- Apc: implicated via orthology, IEA based on APC (Hsa)
- Adam9: marker via orthology, IEA based on ADAM9 (Hsa)
- Rrm2: implicated via orthology, IEA based on RRM2 (Hsa)
- Nos2: marker via orthology, IEA based on NOS2 (Hsa)
- Egf: marker via orthology, IEA based on EGF (Hsa)
- Bag4: marker via orthology, IEA based on BAG4 (Hsa)
- Ccnd1: implicated via orthology, IEA based on CCND1 (Hsa) | marker via orthology, IEA based on CCND1 (Hsa)
- Il1a: marker via orthology, IEA based on IL1A (Hsa)
- E2f1: marker, IEP PMID:28344092
- Faslg: implicated via orthology, IEA based on FASLG (Hsa) | marker via orthology, IEA based on FASLG (Hsa)
- Fgf2: marker via orthology, IEA based on FGF2 (Hsa)
- Fanca: implicated via orthology, IEA based on FANCA (Hsa)
- Smad4 (SMAD family member 4): implicated via orthology, IEA based on SMAD4 (Hsa)
- Abo: implicated via orthology, IEA based on ABO (Hsa)
- Aldh1a1: marker via orthology, IEA based on ALDH1A1 (Hsa)
- Apoa4: marker via orthology, IEA based on APOA4 (Hsa)
- Adm: implicated via orthology, IEA based on ADM (Hsa)
- Atrx: marker via orthology, IEA based on ATRX (Hsa)
- Fancg: implicated via orthology, IEA based on FANCG (Hsa)
- Ccl20: marker via orthology, IEA based on CCL20 (Hsa)
- Cckar: marker via orthology, IEA based on CCKAR (Hsa) | marker, IEP PMID:8222074
- Bid: implicated via orthology, IEA based on BID (Hsa)
- Smo: marker via orthology, IEA based on SMO (Hsa)
- Hdac1l: marker via orthology, IEA based on HDAC1 (Hsa)
- Tgfbr2: marker via orthology, IEA based on TGFBR2 (Hsa) | implicated via orthology, IEA based on TGFBR2 (Hsa)
- Epha3: implicated via orthology, IEA based on EPHA3 (Hsa)
- Mpo: implicated via orthology, IEA based on MPO (Hsa)
- Vcam1: marker via orthology, IEA based on VCAM1 (Hsa)

Further genes annotated to more specific terms (90):
Ace, Ace2, Adam8, Adgrb1, Akr7a2, Akt3, Anxa2, Anxa5, Anxa8, Apoc1, Btc, Calr, Ccne1, Ccne2, Cd40, Cd59b, Cdk6, Cdkn1a, Cfhr2l1, Chd3, Dact2, Dnmt3b, Eif5a, Eif5a2, Foxm1,
Fubp1, Glipr2, Got1, Gstt1, Heatr1, Hnrnpa2b1, Hras, Hrasl1, Hrg, Hrgl1, Hsc70-ps1, Hspa8, Hspa8-ps23, Jak1, Kdm2b, Krt7, Map2k1, Mapk1, Mapk10, Mapk3, Mapk8, Mapk9, Mcm7, Mdm2, Mir155,
Mir494, Muc3a, Muc3l1, Muc5b, Myc, Nfkb1, Nme1, Nras, Ntrk3, Pax6, Pcsk1, Pgf, Pik3cg, Pik3r2, Plat, Pld1, Pms1, Ptprb, Ptprm, Rac1, Raf1, Rala, Ralb, Ralbp1, Ralbp1l1,
Rnf2, S100a8, Slc2a2, Src, Sstr4, Tgfb2, Tgfb3, Tgfbr1, Tmprss3, Tp63, Tp73, Tsc2, Vegfc, Vegfd, Vnn1

Identifier: DOID:1793
Synonyms: cancer of pancreas; cancer of the pancreas; malignant neoplasm of body of pancreas; malignant neoplasm of head of pancreas; malignant neoplasm of tail of pancreas; pancreas cancer
Parent terms: is a endocrine gland cancer; is a Pancreatic Neoplasms
Child terms with annotated genes: malignant exocrine pancreas neoplasm (140); pancreatic endocrine carcinoma (9); islet cell tumor (13); non-functioning pancreatic endocrine tumor (2)
